Organism: Homo sapiens
Source: miEAA, miRPathDB GO Molecular function mature

microRNAs (7):
- hsa-miR-200b-3p
- hsa-miR-200c-3p
- hsa-miR-224-5p
- hsa-miR-30c-5p
- hsa-miR-34a-5p
- hsa-miR-429
- hsa-miR-888-5p

microRNA set: cysteine-type endopeptidase activity involved in execution phase of apoptosis
